Organism: Homo sapiens
Source: miEAA, miRBase Seed family mature

microRNAs (2):
hsa-miR-4701-5p, hsa-miR-588

microRNA set: UGGCCAC
